Organism: Homo sapiens
Source: miEAA, NPInter mature

microRNAs (84):
hsa-miR-200c-3p, hsa-miR-520c-3p, hsa-miR-541-3p, hsa-miR-524-3p, hsa-miR-671-3p, hsa-miR-522-3p, hsa-miR-30a-3p, hsa-miR-432-3p, hsa-miR-154-3p, hsa-miR-16-1-3p, hsa-miR-200b-3p, hsa-miR-654-3p, hsa-miR-519c-3p, hsa-miR-200a-3p, hsa-miR-367-3p, hsa-miR-518d-3p, hsa-miR-518f-3p, hsa-miR-132-3p, hsa-miR-593-3p, hsa-miR-942-5p, hsa-miR-548v, hsa-miR-892b, hsa-miR-27b-3p, hsa-miR-376b-3p, hsa-miR-1229-3p,
hsa-miR-1243, hsa-miR-1270, hsa-miR-577, hsa-miR-4277, hsa-miR-1910-5p, hsa-miR-15a-3p, hsa-miR-488-3p, hsa-miR-212-3p, hsa-miR-620, hsa-miR-548l, hsa-miR-1267, hsa-miR-384, hsa-miR-145-3p, hsa-miR-944, hsa-miR-4330, hsa-miR-1206, hsa-miR-520d-3p, hsa-miR-487a-3p, hsa-miR-376a-3p, hsa-miR-519b-3p, hsa-miR-429, hsa-miR-589-3p, hsa-miR-5590-3p, hsa-miR-148b-3p, hsa-miR-143-3p,
hsa-miR-1244, hsa-miR-570-3p, hsa-miR-217-5p, hsa-miR-30e-3p, hsa-miR-545-3p, hsa-miR-3150a-3p, hsa-miR-30d-3p, hsa-miR-218-1-3p, hsa-miR-196b-3p, hsa-miR-1912-3p, hsa-miR-487b-3p, hsa-miR-455-3p, hsa-miR-518e-3p, hsa-miR-943, hsa-miR-888-3p, hsa-miR-3163, hsa-miR-103a-2-5p, hsa-miR-519a-3p, hsa-miR-1178-3p, hsa-miR-185-3p, hsa-miR-27a-3p, hsa-miR-200b-5p, hsa-miR-767-3p, hsa-miR-596, hsa-miR-335-3p,
hsa-miR-3136-5p, hsa-miR-523-3p, hsa-miR-4306, hsa-miR-4328, hsa-miR-141-3p, hsa-miR-365a-3p, hsa-miR-526a-5p, hsa-miR-597-5p, hsa-miR-29a-3p

microRNA set: SRP72
